HOXA3 (homeobox A3)
Homo sapiens, ChEA3 tissue library, endocrine glands

Content: genes co-expressed with the factor in samples of this tissue

Co-expressed genes (300):
C3orf86P, PRR34, UBE2Q2P2, RP4-614O4.11, ACYP2, METTL17, MTND2P29, EEF1B2P6, MTATP8P2, RP11-136I13.1, RP3-461F17.3, RP11-848G14.2, KLRC4-KLRK1, CWC15, AC008132.13, MCMDC2, ATP6V0D2, RP11-1305N21.3, EEF1A1P15, AGAP13P, FRG1CP, RITA1, RNF126, C10orf143, RP1-181J22.1,
PAIP2, RP11-474G23.1, RP11-296A18.5, MYL6B, RP11-144C15.2, HOXA6, RPS4XP7, DENND10, RPL26P19, SV2B, NCOR1P1, ESRRAP2, NPM1P37, ATF7, RPL26P30, ORAI3, NNAT, NPAP1P3, RPL5P1, FUT4, ANOS2P, RPS2P7, BCRP2, LA16C-60G3.7, RBM4B,
RP1-274L7.4, UCHL3, CTD-3138B18.4, MTRF1L, CARHSP1, ATP13A5, BLACE, MED4, RP11-16F15.2, C15orf61, STON1-GTF2A1L, P2RX7, RP11-497H16.7, RP11-685B14.1, MRPS31P5, UBE2SP2, BRI3BPP1, RPS4XP8, PCED1B, AP003419.11, EPS15P1, AGAP4, ZFAND2A, ERVMER34-1, ZBED1,
POLR1H, PRAMEF19, RPL34P18, CD300LG, CRADD, RPS4XP5, MED8, RP11-439L8.2, OVCA2, ST13P5, PCDHB9, TUBBP9, GOLGA2P9, ZNF765, SPDYE1, OLFML1, RP4-778K6.1, MS4A4E, GOLGA6L4, CTA-963H5.5, RP11-863K10.4, SH2D7, AKR1B1P1, PDXDC2P, MTND2P21,
RP11-597A11.3, FATE1, NANOGNB, AC005176.2, OSGIN1, AC009961.2, BPIFA1, TUBB8P8, ADAMTS17, OGFOD2, GAPDHP75, POTEJ, RP11-113D6.10, ATF4P4, AC018865.5, MED15P1, ARRDC5, RP11-404G16.2, RPL23AP81, COQ10A, COX6B1P4, MED15P7, GS1-388B5.1, OR4A46P, AC073869.2,
RP1-172I22.1, RP3-423B22.5, RP11-569G9.7, CTD-2620I22.2, CTC-428G20.1, MUSTN1, RP11-210H10__A.1, DCP1A, GOLGA8G, RP11-12A2.1, MRPL46, ST13P13, ADAD2, TPTE, HHIP, STRIP1, RPL29P3, PDZK1, SNTG1, ACTG1P12, IDI2, ST13P19, PMM2, RPP25, TNFSF14,
AC083873.4, RP11-420K14.6, HMGN1P38, CCL15-CCL14, COX7A2P1, RP11-20O24.1, ZNF969P, RP11-507E23.1, FILIP1, RP11-159D12.5, PHKG1, C11orf65, RPL7P19, SEPHS2, MRLN, RP11-229P13.27, PEX39, PARP16, RP11-834C11.7, NDUFAB1, RP11-76E16.2, PFN1P3, HPF1, RP11-755J8.1, AC004987.9,
RP11-451G4.2, LMO7DN, RP11-266L9.6, FRG1BP, BMS1, SEPTIN14P19, CDIPTOSP, PARGP1, RAMACL, RP11-114G11.3, SRA1, PRIM2, AC004381.8, PRDM6, TMEM102, RPSAP9, NUTM2G, POU6F2, RP11-504P24.3, MMAB, SYNPO2L, RASA4B, HSPA8P5, TMEM191C, RP13-444K19.1,
RPL21P122, GOLGA8S, CR848007.2, RP11-30B1.1, ANKRD20A17P, ELOA, RP11-831H9.11, ANTXRLP1, RP11-1223D19.2, CTNND2, RBMX2, PIERCE2, AC000095.12, DDB2, GOLGA6L5P, GDPD1, PRDX1P1, RP11-505K9.4, SNX5P1, ACKR5, HAUS5, SSUH2, TUBGCP5, TUBA3E, RPSAP14,
RPL21P32, UGT2B11, CASP8AP2, SMIM2, NUTM2D, RP11-206L10.8, RP11-204C16.4, NLRP8, EIF4A2P4, CTD-2643K12.1, RAMAC, CST13P, POLDIP2, TRPC5OS, GAN, NKAPP1, MISFA, LEF1, RGS13, C16orf82, TMEM140, AK1, SFXN4, AL161905.1, OR14A2,
METTL21EP, MEIOC, PRRT1, OSGEPL1, CSPG4P10, NKX6-2, RP11-119H12.1, AARD, NBPF1, POMT1, CDR1, SMIM26, YWHAEP7, AC009120.3, BMS1P21, OR7E94P, TOR2A, RP11-27I1.4, RP11-646I6.3, RPL23AP51, GLUD1P2, DDN, ZNF518A, TRGV4, LDC1P,
RP11-104H15.12, CXorf51B, SAXO5, RP11-794P6.2, CD99P1, PPP1R2B, ADAM7, PFN1P8, COL24A1, PPP1R2P2, SIRT3, NPPA, RPSAP65, CIB2, RP11-368M16.7, TEX101, RP5-937E21.8, RP11-249L12.1, LRRC8B, CCDC179, RP11-84A14.6, MMP12, RP11-96L14.8, RP11-322N21.2, RP11-343C2.7
